Organism: Danio rerio
Source: Gene Ontology annotations
Aspect: molecular function
Evidence codes: IBA biological aspect of ancestor; IEA electronic annotation

Genes annotated directly (3):
- atg4b (autophagy related 4B, cysteine peptidase): enables, IEA; IBA
- atg4da (autophagy related 4D, cysteine peptidase a): enables, IEA; IBA
- atg4db (autophagy related 4D, cysteine peptidase b): enables, IEA

GO term: protein-phosphatidylethanolamide deconjugating activity
Catalysis of the reaction: [protein]-C-terminal L-amino acid-glycyl-phosphatidylethanolamide + H2O = [protein]-C-terminal L-amino acid-glycine + a 1,2-diacyl-sn-glycero-3-phosphoethanolamine. An example of this reaction is the removal of ATG8 from membranes to which it is covalently linked to a phosphatidylethanolamid via its terminal glycine residue.
Identifier: GO:0019786
Synonyms: Atg8-specific protease activity
Parent terms: is a hydrolase activity; is a catalytic activity, acting on a protein
